Organism: Rattus norvegicus
Source: Rat Genome Database disease ontology annotations
Evidence codes: ISO sequence orthology

Genes annotated directly (1):
- Mipep (mitochondrial intermediate peptidase): ISO from OMIM; ISO from ClinVar PMID:16199547

Disease: combined oxidative phosphorylation deficiency 31
A combined oxidative phosphorylation deficiency characterized by global developmental delay, severe hypotonia, and left ventricular non-compaction that has material basis in homozygous or compound heterozygous mutation in the MIPEP gene on chromosome 13q12.12.
Identifier: DOID:0111488
Synonyms: COXPD31; lethal left ventricular non-compaction-seizures-hypotonia-cataract-developmental delay syndrome; MIPEP-related condition
Parent terms: is a autosomal recessive disease; is a combined oxidative phosphorylation deficiency
